Organism: Homo sapiens
Source: Probes & Drugs

Targets (22):
- CCNA2 (cyclin A2): biochemical pActivity 5.32
- CCND1 (cyclin D1): biochemical pActivity 5.28
- CCNE1 (cyclin E1): biochemical pActivity 5.12
- CCNH (cyclin H): biochemical pActivity 6.17
- CCNK (cyclin K): biochemical pActivity 7.54; cellular pActivity 7.54
- CCNT1 (cyclin T1): biochemical pActivity 5.54
- CCNY (cyclin Y): biochemical pActivity 5.66
- CDK12 (cyclin dependent kinase 12): biochemical pActivity 7.54; cellular pActivity 7.54
- CDK13 (cyclin dependent kinase 13): inhibitor; biochemical pActivity 8.0
- CDK14 (cyclin dependent kinase 14): biochemical pActivity 5.66
- CDK15 (cyclin dependent kinase 15): biochemical pActivity 5.52
- CDK18 (cyclin dependent kinase 18): biochemical pActivity 5.11
- CDK2 (cyclin dependent kinase 2): biochemical pActivity 5.1
- CDK3 (cyclin dependent kinase 3): biochemical pActivity 5.12
- CDK4 (cyclin dependent kinase 4): biochemical pActivity 5.28
- CDK5 (cyclin dependent kinase 5): biochemical pActivity 5.3
- CDK5R1 (cyclin dependent kinase 5 regulatory subunit 1): biochemical pActivity 5.3
- CDK6 (cyclin dependent kinase 6): biochemical pActivity 5.06
- CDK7 (cyclin dependent kinase 7): biochemical pActivity 6.17
- CDK8 (cyclin dependent kinase 8): inhibitor; biochemical pActivity 5.0
- CDK9 (cyclin dependent kinase 9): inhibitor; biochemical pActivity 4.8
- MNAT1 (MNAT1 component of CDK activating kinase): biochemical pActivity 6.17

Compound: CDK12-IN-2
